Organism: Danio rerio
Source: Gene Ontology annotations
Aspect: molecular function
Evidence codes: EXP inferred from experiment

Genes annotated directly (1):
- nudt1 (nudix (nucleoside diphosphate linked moiety X)-type motif 1): enables, EXP PMID:26862114

GO term: 2-hydroxy-dATP hydrolase activity
Catalysis of the reaction: 2-hydroxy-dATP + H2O = 2-hydroxy-dAMP + H+ + diphosphate.
Identifier: GO:0106378
Parent terms: is a nucleoside triphosphate diphosphatase activity
